Organism: Homo sapiens
Source: Harmonizome dataset GO Biological Process Annotations 2023
Set type: biological process
Association: gene-biological process associations from curated gene annotations
Measurement: association by literature curation

Genes (13):
- P2RX2 (purinergic receptor P2X 2)
- PLCG2 (phospholipase C gamma 2)
- CCL3 (C-C motif chemokine ligand 3)
- CCL4 (C-C motif chemokine ligand 4)
- P2RX3 (purinergic receptor P2X 3)
- CDH13 (cadherin 13)
- P2RX5 (purinergic receptor P2X 5)
- NEUROD2 (neuronal differentiation 2)
- LACRT (lacritin)
- P2RX4 (purinergic receptor P2X 4)
- TREM2 (triggering receptor expressed on myeloid cells 2)
- CLEC7A (C-type lectin domain containing 7A)
- TRAT1 (T cell receptor associated transmembrane adaptor 1)

Gene list: positive regulation of calcium-mediated signaling
Any process that activates or increases the frequency, rate or extent of calcium-mediated signaling. (Gene Ontology, GO_0050850)
Link: http://amigo.geneontology.org/amigo/term/GO_0050850
